Gene list: Norovirus Hu/Norwalk/10137/2009/VNM capsid protein VP1 (gene: VP1)
Species: Homo sapiens
Database: Enrichr library Virus-Host PPI P-HIPSTer 2020
Set type: human proteins that interact, or are predicted to interact, with a virus or viral protein
Resource: http://phipster.org/

Genes (49):
YWHAQ, AP2A1, VCAM1, MSN, SRC, LILRB2, SFN, FYN, ARHGEF4, HSPA5, ITGA4, PFAS, YWHAB, IGSF8, YWHAG, TRIB3, SUMO1, STAT1, TERF1, CSNK2A1, EGFR, SUMO2, KIR3DS1, B2M, TARS1,
ERBB3, HLA-A, BRCA1, EZR, TERF2, YWHAH, CDK2, SQSTM1, EP300, ENO1, CD8A, BAG3, YWHAE, STAT3, ERBB2, APP, UBC, GRB2, ATM, CTNNB1, NPM1, YWHAZ, FN1, UBD
